Organism: Homo sapiens
Source: Probes & Drugs

Targets (6):
- CDK5 (cyclin dependent kinase 5): biochemical pActivity 5.8
- CDK5R1 (cyclin dependent kinase 5 regulatory subunit 1): biochemical pActivity 5.8
- CLK1 (CDC like kinase 1): biochemical pActivity 7.17
- DYRK1A (dual specificity tyrosine phosphorylation regulated kinase 1A): biochemical pActivity 7.02
- GSK3-BETA: biochemical pActivity 5.58
- GSK3A (glycogen synthase kinase 3 alpha): biochemical pActivity 5.58

Compound: PD081674
